ZNF598 (zinc finger protein 598, E3 ubiquitin ligase)
Homo sapiens, ChEA3 tissue library, other lower GI

Content: genes co-expressed with the factor in samples of this tissue

Co-expressed genes (300):
MAF1, ARHGDIA, CENPB, AGAP3, NELFB, UBXN6, SORBS3, SART1, GAS6, FKBP8, ARL6IP4, PGLS, TUFM, LMF2, CST3, EEF1D, CTDNEP1, BTBD2, MED16, BSG, ARFGAP2, FASTK, SSBP4, VPS51, RHOC,
OAZ1, SLC25A6, GNB2, RBCK1, MCRS1, ARF5, RPS15, FAM89B, NSMF, PPDPF, PLEKHM2, FAM234A, UBE2M, SCAF1, PTGES2, AURKAIP1, TMEM129, ARAF, SGTA, CD99, RNF40, MAP2K2, PTPN23, TRIR, RBM42,
NME2, PPP6R1, MED25, FARSA, GPS1, STX4, CDC37, MRPL12, RNH1, RELA, MTG1, SCYL1, TMEM115, TMEM259, OTUD5, PKN1, NDUFB10, CLTB, GUK1, NAA10, RRAS, RBM10, STUB1, PNPLA6, PLOD3,
TADA3, FAM50A, PPP1R14B, GPAA1, RPS19BP1, HSPB1, SF3A2, TELO2, SLC75A1, ATP13A1, HSF1, NDUFS7, TLE5, NDUFV1, POLRMT, FAM3A, UQCRC1, POLD4, DLGAP4, CISD3, PRKCSH, CLASRP, MBD3, METTL26, MAP2K7,
CAPN1, GSDMD, REXO1, TRIOBP, RAB11B, EIF5A, SLC66A2, EMD, VARS1, SSU72, SCAMP2, ZNF768, TRAF7, AUP1, JMJD8, DDX54, RARA, BCL7C, PRPF31, ARL8A, CLPP, RPL18A, EML3, CORO1B, MAP1S,
MRPL4, COPE, PSMC5, ASCC2, HM13, SIGIRR, EIF1, PIGQ, FBXW5, MAN1B1, GTPBP6, MYO1C, RPL29, RALY, RHOT2, TRMT2A, BCKDK, FAAP20, SHARPIN, PITPNM1, CFL1, ADRM1, AP2A1, GIT1, GPR137,
RHBDD2, TBL3, MRPL38, FZR1, POLR2E, DDX41, PRDX2, CARD19, CLUH, PRR14, RPS28, EDF1, UBE2I, NAPA, CYC1, GPR108, GRK6, GPX4, BAG6, BAP1, PTPA, BBLN, HMG20B, DDX56, OGFR,
ATP5F1D, PLD3, TNFRSF1A, FASTKD4, PRKD2, ABHD14B, CIAO3, PRPF6, AKT1S1, HGS, ARFRP1, GALK1, PALM, MRPS34, DDX49, HOMER3, RPL18, PPP1CA, PPP5C, COX4I1, ZNF358, ABCB8, ESS2, PSMA7, BRD9,
CCS, SLC35A4, PRCC, LMAN2, MCRIP1, PUF60, CRTC1, ISG15, MOB3A, SNTA1, TMEM219, PSMD3, INTS11, TMEM147, EIF3G, PES1, NCAPH2, DNAJB12, B3GAT3, VPS28, KDELR1, GABARAP, RITA1, PRMT1, RPL36,
EIF6, YIF1A, VEGFB, DAPK3, RAB5C, MNT, TMEM175, ZNF703, MED15, PEX6, TIMM44, FLOT1, SH3GL1, TMEM250, BAX, NAPRT, SPPL2B, NAXE, COX8A, EGLN2, URM1, EIF4EBP1, CAPZB, DNAJC4, NUP62,
CDIPT, MRPS26, TPRA1, PACS2, MDH2, LHPP, OTUB1, SNRPB, PELP1, CD151, MAP3K6, FAAP100, LMF1, SF3B4, FLYWCH2, NT5C, CLPTM1L, DHX30, TOM1, COX5B, CHMP6, RPS21, FAU, UBXN1, PSMF1,
ARHGAP1, DBNL, TRIM47, MAP1LC3A, CCDC124, PDAP1, PIN1, RNASEH2C, CCDC12, MYDGF, PSMB3, RFXANK, TRIP6, NUBP2, CYB5R3, TOMM40, ARPC1B, TIMM13, ENTR1, VPS9D1, NR1H2, LRFN4, PTOV1, GHDC, USF2
